phosphatidylinositol 3-kinase complex, class III, type II
Saccharomyces cerevisiae S288C, Gene Ontology annotations

A class III phosphatidylinositol 3-kinase complex that is involved in vacuolar protein sorting (VPS) via endosomes. In budding yeast, this complex consists of Vps30p, Vps34p, Vps38 and Vps15p.

Identifier: GO:0034272
Parent terms: is a phosphatidylinositol 3-kinase complex, class III
Aspect: cellular component
Evidence codes: IBA biological aspect of ancestor; IDA direct assay; IEA electronic annotation; IPI physical interaction

Genes annotated directly (4):
- VPS15 (ubiquitin-binding serine/threonine protein kinase VPS15): part of, IDA PMID:11157979; IPI PMID:26450213; IBA
- VPS30 (beclin 1): part of, IDA PMID:11157979; IPI PMID:26450213; IBA
- VPS34 (phosphatidylinositol 3-kinase VPS34): part of, IDA PMID:11157979; IPI PMID:26450213; IBA
- VPS38 (Vps38p): part of, IDA PMID:11157979; IPI PMID:26450213; IEA; IBA
